# LOBARIC ACID

Organism: Homo sapiens
Source: Harmonizome dataset DGIdb Drug Targets 2026
Set type: drug
Association: protein-drug associations by data aggregation and curation
Measurement: association by data aggregation

Genes (15):
UBA2, SAE1, PTPN1, PIN1, SLC5A7, RAPGEF3, RAPGEF4, TSHR, POLH, POLB, PLK1, SMAD3, ATXN2, BAZ2B, VDR

Link: https://dgidb.org/results?searchType=drug&searchTerms=LOBARIC ACID
